Steroid Resistant Nephrotic Syndrome Of Childhood
Homo sapiens, Harmonizome dataset DisGeNET Gene-Disease Associations

Link: https://www.disgenet.org/browser/0/1/0/C3266102
Set type: disease
Association: gene-disease associations curated from genetic association studies
Measurement: genetic association by data aggregation from genome-wide association and other genetic association studies

Genes (71):
- ABCB1 (ATP binding cassette subfamily B member 1)
- ABCC1 (ATP binding cassette subfamily C member 1 (ABCC1 blood group))
- ACE (angiotensin I converting enzyme)
- ACTN4 (actinin alpha 4)
- ALB (albumin)
- APOL1 (apolipoprotein L1)
- ARHGEF7 (Rho guanine nucleotide exchange factor 7)
- ARSB (arylsulfatase B)
- ASCC1 (activating signal cointegrator 1 complex subunit 1)
- AVIL (advillin)
- CABIN1 (calcineurin binding protein 1)
- CD2AP (CD2 associated protein)
- CD40 (CD40 molecule)
- CD9 (CD9 molecule)
- CDC42 (cell division cycle 42)
- COL4A3 (collagen type IV alpha 3 chain)
- COQ2 (coenzyme Q2, polyprenyltransferase)
- COQ6 (coenzyme Q6, monooxygenase)
- COQ7 (coenzyme Q7, hydroxylase)
- COQ8B (coenzyme Q8B)
- COQ9 (coenzyme Q9)
- CRB2 (crumbs cell polarity complex component 2)
- EDN1 (endothelin 1)
- EGF (epidermal growth factor)
- FAT1 (FAT atypical cadherin 1)
- GORASP1 (golgi reassembly stacking protein 1)
- GUK1 (guanylate kinase 1)
- HDAC2 (histone deacetylase 2)
- HLA-DQA1 (major histocompatibility complex, class II, DQ alpha 1)
- IFNG (interferon gamma)
- IL2 (interleukin 2)
- IL4 (interleukin 4)
- KAT2B (lysine acetyltransferase 2B)
- KIRREL1 (kirre like nephrin family adhesion molecule 1)
- LAGE3 (L antigen family member 3)
- LAMB2 (laminin subunit beta 2)
- MAGI2 (membrane associated guanylate kinase, WW and PDZ domain containing 2)
- MDM4 (MDM4 regulator of p53)
- MIF (macrophage migration inhibitory factor)
- MSH3 (mutS homolog 3)
- MYO1E (myosin IE)
- NEIL1 (nei like DNA glycosylase 1)
- NFKB1 (nuclear factor kappa B subunit 1)
- NPHS1 (NPHS1 adhesion molecule, nephrin)
- NPHS2 (NPHS2 stomatin family member, podocin)
- NR3C1 (nuclear receptor subfamily 3 group C member 1)
- NUP107 (nucleoporin 107)
- NUP133 (nucleoporin 133)
- NUP160 (nucleoporin 160)
- NUP205 (nucleoporin 205)
- NUP85 (nucleoporin 85)
- NUP93 (nucleoporin 93)
- OSGEP (O-sialoglycoprotein endopeptidase)
- PAX2 (paired box 2)
- PLCE1 (phospholipase C epsilon 1)
- RAB11A (RAB11A, member RAS oncogene family)
- RELA (RELA proto-oncogene, NF-kB subunit)
- SERPING1 (serpin family G member 1)
- SGPL1 (sphingosine-1-phosphate lyase 1)
- SMARCAL1 (SNF2 related chromatin remodeling annealing helicase 1)
- SYT1 (synaptotagmin 1)
- TBC1D8B (TBC1 domain family member 8B)
- TBC1D9 (TBC1 domain family member 9)
- TNF (tumor necrosis factor)
- TP53RK (TP53 regulating kinase)
- TPRKB (TP53RK binding protein)
- TRPC6 (transient receptor potential cation channel subfamily C member 6)
- WDR73 (WD repeat domain 73)
- WNK1 (WNK lysine deficient protein kinase 1)
- WT1 (WT1 transcription factor)
- XPO5 (exportin 5)
